microRNA set: retina development in camera-type eye (GO:0060041)
Species: Mus musculus
Database: miEAA, GO Annotations indirect mature

microRNAs (111):
- mmu-let-7b-5p
- mmu-miR-10a-5p
- mmu-miR-1187
- mmu-miR-1198-5p
- mmu-miR-1199-5p
- mmu-miR-124-3p
- mmu-miR-124-5p
- mmu-miR-128-3p
- mmu-miR-130a-3p
- mmu-miR-130b-3p
- mmu-miR-132-3p
- mmu-miR-136-5p
- mmu-miR-139-5p
- mmu-miR-141-3p
- mmu-miR-143-5p
- mmu-miR-145a-5p
- mmu-miR-146a-3p
- mmu-miR-146a-5p
- mmu-miR-149-5p
- mmu-miR-150-5p
- mmu-miR-155-5p
- mmu-miR-15a-5p
- mmu-miR-17-5p
- mmu-miR-181a-5p
- mmu-miR-185-5p
- mmu-miR-186-5p
- mmu-miR-1897-3p
- mmu-miR-190a-5p
- mmu-miR-1929-5p
- mmu-miR-1948-3p
- mmu-miR-1958
- mmu-miR-19b-3p
- mmu-miR-200a-3p
- mmu-miR-202-3p
- mmu-miR-202-5p
- mmu-miR-204-5p
- mmu-miR-205-5p
- mmu-miR-214-3p
- mmu-miR-218-5p
- mmu-miR-223-3p
- mmu-miR-23a-3p
- mmu-miR-24-3p
- mmu-miR-26a-5p
- mmu-miR-27a-3p
- mmu-miR-290a-5p
- mmu-miR-291a-3p
- mmu-miR-292a-5p
- mmu-miR-294-5p
- mmu-miR-295-5p
- mmu-miR-297a-5p
- mmu-miR-297b-5p
- mmu-miR-297c-5p
- mmu-miR-301a-3p
- mmu-miR-301b-3p
- mmu-miR-3059-5p
- mmu-miR-3061-5p
- mmu-miR-3073a-5p
- mmu-miR-3098-5p
- mmu-miR-30e-5p
- mmu-miR-31-5p
- mmu-miR-3100-5p
- mmu-miR-324-3p
- mmu-miR-329-3p
- mmu-miR-33-5p
- mmu-miR-340-5p
- mmu-miR-343
- mmu-miR-344d-3p
- mmu-miR-344e-3p
- mmu-miR-3473a
- mmu-miR-3473c
- mmu-miR-3473d
- mmu-miR-34a-3p
- mmu-miR-34a-5p
- mmu-miR-34b-5p
- mmu-miR-362-3p
- mmu-miR-369-3p
- mmu-miR-374b-5p
- mmu-miR-374c-5p
- mmu-miR-380-3p
- mmu-miR-381-3p
- mmu-miR-3968
- mmu-miR-410-3p
- mmu-miR-425-5p
- mmu-miR-433-3p
- mmu-miR-450b-3p
- mmu-miR-452-3p
- mmu-miR-466a-5p
- mmu-miR-466d-5p
- mmu-miR-466e-5p
- mmu-miR-466i-5p
- mmu-miR-466k
- mmu-miR-466l-5p
- mmu-miR-466p-5p
- mmu-miR-466q
- mmu-miR-467a-5p
- mmu-miR-470-5p
- mmu-miR-5101
- mmu-miR-5107-5p
- mmu-miR-511-3p
- mmu-miR-539-3p
- mmu-miR-590-3p
- mmu-miR-668-3p
- mmu-miR-669g
- mmu-miR-674-5p
- mmu-miR-686
- mmu-miR-712-5p
- mmu-miR-721
- mmu-miR-7a-5p
- mmu-miR-7b-5p
- mmu-miR-882
- mmu-miR-9-5p
